NTRK2 (neurotrophic receptor tyrosine kinase 2)
Homo sapiens, KEA3, mentha library

Content: binding partners from mentha

Interacting proteins (24):
PKM, SQSTM1, TNK2, NTF4, PIK3R1, TRAF6, RANBP9, NMNAT1, PTPN1, HSP90AB1, SHC1, PLCG1, HSP90AA1, NTF3, GIPC1, SH2B1, FYN, BDNF, EGFR, FRS2, AP1B1, SHC3, NCK2, POLR2G
